GO term: Wnt receptor catabolic process
Species: Danio rerio
Database: Gene Ontology annotations
Description: The chemical reactions and pathways resulting in the breakdown of a Wnt receptor. Internalized Wnt receptors can be recycled to the plasma membrane or sorted to lysosomes for protein degradation.
Identifier: GO:0038018
Synonyms: negative regulation of Wnt receptor signaling pathway by Wnt receptor degradation; Wnt receptor breakdown; Wnt receptor catabolism
Parent terms: is a receptor catabolic process; part of negative regulation of Wnt signaling pathway
Aspect: biological process
Evidence codes: IBA biological aspect of ancestor; ISS sequence or structural similarity

Genes annotated directly (2):
- rnf43 (ring finger protein 43): involved in, IBA
- znrf3 (zinc and ring finger 3): involved in, ISS; IBA
